# phosphatidylserine metabolic process

Organism: Gallus gallus
Source: Gene Ontology annotations
Aspect: biological process
Evidence codes: IEA electronic annotation

The chemical reactions and pathways involving phosphatidylserines, any of a class of glycerophospholipids in which the phosphatidyl group is esterified to the hydroxyl group of L-serine. They are important constituents of cell membranes.

Genes annotated directly (2):
- PLA2G10 (phospholipase A2 group X): involved in, IEA
- PLA2G15 (phospholipase A2 group XV): involved in, IEA

Further genes annotated to more specific terms (6):
ABHD12 ABHD12B LPCAT3 MBOAT2 PTDSS1 PTDSS2

Identifier: GO:0006658
Synonyms: phosphatidylserine metabolism
Parent terms: is a modified amino acid metabolic process; is a glycerophospholipid metabolic process
Child terms with annotated genes: phosphatidylserine biosynthetic process (2); phosphatidylserine catabolic process (2); phosphatidylserine acyl-chain remodeling (2)
